Organism: Homo sapiens
Source: GeneSigDB
Tissue: Stem Cell
Study organism: Human
Platform: affy_U133Plus2
Source paper: PMID 20500816, Table11

Genes (58):
- ID1 (inhibitor of DNA binding 1)
- APLP2 (amyloid beta precursor like protein 2)
- WARS1 (tryptophanyl-tRNA synthetase 1)
- TPM1 (tropomyosin 1)
- CLDN3 (claudin 3)
- MT2A (metallothionein 2A)
- RIOK3 (RIO kinase 3)
- KLF2 (KLF transcription factor 2)
- PTGER4 (prostaglandin E receptor 4)
- NAV3 (neuron navigator 3)
- QKI (QKI, KH domain containing RNA binding)
- SLC30A1 (solute carrier family 30 member 1)
- TFPI (tissue factor pathway inhibitor)
- GARS1 (glycyl-tRNA synthetase 1)
- RIOX2 (ribosomal oxygenase 2)
- SLC7A5 (solute carrier family 7 member 5)
- MT1H (metallothionein 1H)
- DUSP6 (dual specificity phosphatase 6)
- CDH3 (cadherin 3)
- YOD1 (YOD1 deubiquitinase)
- TMC4 (transmembrane channel like 4)
- CCNE2 (cyclin E2)
- MME (membrane metalloendopeptidase)
- LGALS8 (galectin 8)
- ZBTB38 (zinc finger and BTB domain containing 38)
- SLC25A30 (solute carrier family 25 member 30)
- MSRB3 (methionine sulfoxide reductase B3)
- MYCBP (MYC binding protein)
- FOS (Fos proto-oncogene, AP-1 transcription factor subunit)
- CEBPG (CCAAT enhancer binding protein gamma)
- EIF2S1 (eukaryotic translation initiation factor 2 subunit alpha)
- ELF3 (E74 like ETS transcription factor 3)
- CARS1 (cysteinyl-tRNA synthetase 1)
- SYNJ2 (synaptojanin 2)
- RLN2 (relaxin 2)
- SEMA3B (semaphorin 3B)
- CLU (clusterin)
- ANOS1 (anosmin 1)
- JAG1 (jagged canonical Notch ligand 1)
- MYBL1 (MYB proto-oncogene like 1)
- ELF4 (E74 like ETS transcription factor 4)
- UAP1 (UDP-N-acetylglucosamine pyrophosphorylase 1)
- GSN (gelsolin)
- HLA-DMA (major histocompatibility complex, class II, DM alpha)
- NRP1 (neuropilin 1)
- COL6A1 (collagen type VI alpha 1 chain)
- MT1G (metallothionein 1G)
- MERTK (MER proto-oncogene, tyrosine kinase)
- HSPD1 (heat shock protein family D (Hsp60) member 1)
- ID3 (inhibitor of DNA binding 3)
- HCG4 (HLA complex group 4)
- MAN1C1 (mannosidase alpha class 1C member 1)
- SLC39A10 (solute carrier family 39 member 10)
- ALCAM (activated leukocyte cell adhesion molecule)
- STAMBPL1 (STAM binding protein like 1)
- GDF15 (growth differentiation factor 15)
- KLF5 (KLF transcription factor 5)
- RAD18 (RAD18 E3 ubiquitin protein ligase)

Signature: StemCell_Duhagon10_60genes
Table 1 List of 66 genes modulated in PSs (prostatospheres) classified by their function.
